Organism: Rattus norvegicus
Source: miRDB v6.0
Method: targets predicted by MirTarget, scored from 50 to 100; a score above 80 is most likely real

Predicted targets, score 80 to 90 (84):
- Ahctf1 (AT hook containing transcription factor 1)
- Akirin1 (akirin 1)
- Alx1 (ALX homeobox 1)
- Arih1 (ariadne RBR E3 ubiquitin protein ligase 1)
- Atp5mk (ATP synthase membrane subunit K)
- Bcl2l11 (Bcl2-like 11)
- C3ar1 (complement C3a receptor 1)
- Ccna2 (cyclin A2)
- Cdc42se2 (CDC42 small effector 2)
- Cdk13 (cyclin-dependent kinase 13)
- Clxn (calaxin)
- Col13a1 (collagen type XIII alpha 1 chain)
- Cul2 (cullin 2)
- Cul3 (cullin 3)
- Dmrta1 (DMRT-like family A1)
- Dscaml1 (DS cell adhesion molecule-like 1)
- Elavl2 (ELAV like RNA binding protein 2)
- Elfn1 (extracellular leucine-rich repeat and fibronectin type III domain containing 1)
- Elovl2 (ELOVL fatty acid elongase 2)
- Eola1 (endothelium and lymphocyte associated ASCH domain 1)
- Epb41l3 (erythrocyte membrane protein band 4.1-like 3)
- Fermt2 (FERM domain containing kindlin 2)
- Fundc2 (FUN14 domain containing 2)
- Gclc (glutamate-cysteine ligase, catalytic subunit)
- Gls (glutaminase)
- Golga7 (golgin A7)
- Gpm6a (glycoprotein m6a)
- Gpr101 (G protein-coupled receptor 101)
- Grhl2 (grainyhead-like transcription factor 2)
- Gria2 (glutamate ionotropic receptor AMPA type subunit 2)
- Hbp1 (HMG-box transcription factor 1)
- Hivep2 (HIVEP zinc finger 2)
- Hmgn1 (high mobility group nucleosome binding domain 1)
- Hnrnpu (heterogeneous nuclear ribonucleoprotein U)
- Htt (huntingtin)
- Hyou1 (hypoxia up-regulated 1)
- Id4 (inhibitor of DNA binding 4)
- Irx3 (iroquois homeobox 3)
- Kcnc2 (potassium voltage-gated channel subfamily C member 2)
- Klhl14 (kelch-like family member 14)
- Klhl5 (kelch-like family member 5)
- Lpar4 (lysophosphatidic acid receptor 4)
- Lzts2 (leucine zipper tumor suppressor 2)
- M6pr (mannose-6-phosphate receptor, cation dependent)
- Map4k3 (mitogen-activated protein kinase kinase kinase kinase 3)
- Marchf11 (membrane associated ring-CH-type finger 11)
- Marchf6 (membrane associated ring-CH-type finger 6)
- Mospd2 (motile sperm domain containing 2)
- Mybl1 (MYB proto-oncogene like 1)
- Npat (nuclear protein, co-activator of histone transcription)
- Nr3c1 (nuclear receptor subfamily 3, group C, member 1)
- Nudt21 (nudix hydrolase 21)
- Olfm4 (olfactomedin 4)
- Osbpl8 (oxysterol binding protein-like 8)
- Phf2 (PHD finger protein 2)
- Phf3 (PHD finger protein 3)
- Ppp6r3 (protein phosphatase 6, regulatory subunit 3)
- Ptpn2 (protein tyrosine phosphatase, non-receptor type 2)
- Rab6b (RAB6B, member RAS oncogene family)
- Rb1cc1 (RB1-inducible coiled-coil 1)
- Rdx (radixin)
- Rnf139 (ring finger protein 139)
- Runx2 (RUNX family transcription factor 2)
- S1pr3 (sphingosine-1-phosphate receptor 3)
- Scyl1 (SCY1 like pseudokinase 1)
- Sinhcaf (SIN3-HDAC complex associated factor)
- Slc27a6 (solute carrier family 27 member 6)
- Slc7a6 (solute carrier family 7 member 6)
- Slc9d1 (solute carrier family 9 member D1)
- Sorbs2 (sorbin and SH3 domain containing 2)
- Spry2 (sprouty RTK signaling antagonist 2)
- Stk39 (serine threonine kinase 39)
- Strap (serine/threonine kinase receptor associated protein)
- Tbx18 (T-box transcription factor 18)
- Tctn1 (tectonic family member 1)
- Tlk1 (tousled-like kinase 1)
- Tp63 (tumor protein p63)
- Tra2b (transformer 2 beta)
- Trappc10 (trafficking protein particle complex subunit 10)
- Tsc22d2 (TSC22 domain family, member 2)
- Uba3 (ubiquitin-like modifier activating enzyme 3)
- Ube2g1 (ubiquitin-conjugating enzyme E2G 1)
- Ube2t (ubiquitin-conjugating enzyme E2T)
- Vav2 (vav guanine nucleotide exchange factor 2)

Predicted targets, score 90 to 100 (42):
Faxc Nampt Krit1 Ring1 Csmd1 Nup153 Pum1 Plekhh1 Lrrtm3 Kmt5b Sox2 Atp2c1 Qki Sec63 Strn3 Crebrf Chd1 Gtpbp2 Memo1 Gphn Plpp6 Sumo2 Cdk17 Ebf2 Ubqln2
Sema3c Fbxl3 Scaf8 Gpr6 Zfr Stk3 Atad2 Tmem117 Stat5a Plk1 Npas2 Stag1 Ptk2 Rapgef2 Rab1a Ankrd12 Kmt2e

Transcript models since retired from RefSeq, score 80 or more (1):
NM_001107868

microRNA: rno-miR-3570
